Organism: Homo sapiens
Source: Harmonizome dataset TISSUES Text-mining Tissue Protein Expression Evidence Scores
Set type: tissue
Association: protein-tissue associations from automated text-mining of biomedical literature
Measurement: association by text-mining

Genes (711):
SFTPC, SCGB1A1, TGFB1, NKX2-1, CXCL8, SFTPB, TNF, CFTR, FGF10, FGF7, IL1B, SCNN1A, ICAM1, AKT1, FN1, AQP5, SFTPD, JUN, CASP3, ELANE, ALB, TP53, FOXJ1, TGFB2, CDH1,
CCL2, CAV1, SERPINE1, RIGI, NFKBIA, EGFR, PROS2P, CAT, IL6, TGFBR1, PTGS2, HMOX1, SCNN1G, SOD2, SRC, TGFBR2, RELA, CDH5, NOS3, SMAD2, FOXM1, GPRC5A, SMAD3, STAT3, FOSL1,
FOXA2, TLR2, BMP4, VCAM1, FBXL19, ABCA3, CASP8, MPO, STAT1, GATA6, MAPK8, HRAS, MYD88, RAC3, TLR4, RAC1, PARP1, TLR3, CCND1, PLAU, SPRY1, DEFB4A, DECR1, ACE, TJP1,
CSF2, STAT6, CXCL1, NOS2, OCLN, DUSP1, DNAH8, MAP1LC3B, F2RL1, CASP9, TLR5, MUC5B, SHH, NR3C1, FBXL12, CTTN, FBXL2, MAPK14, CXCL2, BAX, TXN, KRAS, MMP9, MBTPS1, HIF1A,
PLA2G4A, MLEC, TNFRSF1A, TGFB3, CCL11, CADM1, FOS, SLPI, NRAS, FGF1, NLRP3, PLG, FASLG, SCNN1B, AGER, OGG1, CXCL10, DNTT, CYP1A1, SEBOX, FZD2, CDC20B, CCL20, KRT18, VEGFA,
PCNA, SMPD3, VPS25, IRF3, CCL5, ORMDL2, CLDN18, MUC1, HIKESHI, SELE, JUND, RETNLB, HMGB1, CDK4, CXCL5, HOXA5, ADAM17, ANXA5, PRDX5, CLCN2, PLD2, MTOR, FGFR2, ACO2, GPX1,
IL1A, MAPK3, NRG1, SPMIP6, GLB1, CYP1B1, SELP, IFNL1, IL13, TSLP, CDKN1A, GCLM, SPRR2B, FOXP4, CUL1, CD4, MET, PRDX6, ORMDL1, CTNND1, FOXP2, SKP1, CREB1, FOXA1, FOXP1,
CCL17, GATAD2B, CHUK, TPSB2, CCDC59, MMP2, TRPV4, HSPA4, YY1, SMAD4, FGF9, BPIFB1, CDK1, SLC39A8, BAZ1A, ATP6V1C2, PMEPA1, DUOX1, MAP4, CAMP, GPX5, KAT5, GPX4, AREG, IFNA1,
TBX4, SERPINA1, STK40, THBD, ELP5, GULP1, ESAM, NUBP1, GRHL2, CCL3, CNGA1, CTSG, F2R, SRSF6, SPHK1, REG3G, CDK2, ANXA2, SLC15A2, MAPK9, CAPN12, SKA2, ASCL1, WNT7B, ERBB3,
BMPR2, LPCAT1, GCLC, HMGA2, CEBPD, PTEN, ELF5, PPARG, WIF1, HBE1, EGR1, GJA1, PTPN11, TRPC1, CLDN7, MMP7, S100A4, ATG5, MMP1, MARK3, ITSN1, JAK2, CDC42, IL4, PRSS22,
AIFM1, HDAC2, BMPR1A, TF, CHRNA4, CARD17P, SGK1, CCL26, IL31, TLR9, VWF, VAV2, DEFB104A, FOXF1, DNM2, TPSG1, NUBP2, RNF135, TNFSF10, MAPKAPK2, ITGAM, ARL14, STK33, HDAC9, HSP90AA1,
AKR7A3, HNRNPC, IGFBP2, IGF1, CD151, CRYZ, BPIFA1, SP1, TXNRD1, SPRY2, TSC22D3, ETV4, NOTCH1, PRSS8, HBA1, ANGPT2, CLDN1, TRPC4, CYP2F1, IRF7, SMAD5, ITGAE, NOS1, TUSC2, GUCY2C,
HBA2, AHR, TMPRSS9, TIAM1, KEAP1, IGFBP3, CDH2, NPR1, EIF2AK3, OSM, RB1, CLDN5, PIEZO1, TSPO, CDKN2A, CXCR2, CEACAM1, ECI1, GPAT3, IL17A, USF2, MDM2, XDH, ARHGAP35, IL10,
NOX4, EYA1, BCL2L1, GSTA3, NEDD4L, GSTA4, GSTA2, IRX1, CLCA1, NOX1, MAVS, H3-7, ACE2, CLDN4, IFNL2, GSTA1, MAP2, PDE5A, H3-3A, H3-3B, PPIG, DYRK1B, CCN2, PRDX1, SKA1,
ZHX2, SMO, NUMB, IL32, ATIC, MAPT, SRMS, MAP3K14, CD44, ID2, IQGAP1, C5AR1, NOD1, PRKCZ, ITGB4, ERBB2, SPHK2, CEACAM6, SOX17, IKBKB, SMAD7, RAB4B, KCNQ1, PPP1R3B, CAV2,
XPA, KLK12, GPSM2, H2AX, MDM4, CCL24, IFIT5, TNC, CXCL12, GADD45A, DPP4, MAP2K3, GSTP1, HSF1, GSR, LPCAT3, MKKS, KHSRP, LCLAT1, GABRB1, CLCN6, ART3, MST1, PARP2, PAK4,
PDE4A, ATP4B, ST3GAL3, RPS6KA5, TSPAN8, XRN2, TIMP1, CREBBP, CASP7, CRTAC1, CLCN4, CORO1B, VDAC2, XPC, P2RY6, LAMP1, GOLGA5, XRCC1, MAP2K1, PLVAP, CEBPB, GPR32, DKK1, FTL, GABRP,
IRX3, S1PR1, RNASEH2A, ERBB4, KREMEN1, TRADD, NKX2-8, CLCN3, DEFB103A, FTH1, RBMS1, TFRC, MYO18B, FLT1, CLDN6, NAMPT, SRPK2, JAK1, MX1, PLA2G4C, ROMO1, ITLN2, SOX2, TACR1, HTR1E,
MIR215, SDC1, INS, GAPDH, SUV39H2, PLA2G2D, CDT1, GRP, CCAR1, BDKRB1, PAM, ULK2, ATF6, NLRC4, RNF17, FLOT2, EDN1, ATF1, ANXA1, CENPH, GLI1, DEFB103B, NKX1-1, ACTB, HOXB5,
DAP3, SMOX, SULT1A3, EPAS1, PLA2G2A, CHIA, NR1I2, SMAD9, PTCH1, SASH1, XRCC6, PDGFRA, SMURF1, MYLK, POLR3B, PLA2G10, RELB, SFTPA1, SLC45A2, PARD6B, E2F4, PDPN, HDGF, SRRM2, ACTG1,
SULF1, ISG15, ETV5, MDK, IGF2, NEDD8, DNMT3B, KRT8, PLA2G1B, PRKCB, SERPIND1, TMEM131, WDR77, PLIN1, LTBP1, PTGS1, CERS5, GATA5, KLRC3, TWIST2, NFIX, OIT3, IRAK3, VTI1B, TPSAB1,
PGF, MBL2, HDAC1, PTGES, SIRT1, CDK10, HNRNPA3, FGF2, SCARB1, KLF2, KRT7, RFX3, IRF1, PDCD6IP, IFNB1, VANGL2, PLOD3, SMPD2, IL9R, GSK3B, CNTN2, SEZ6L, IGF2BP3, BIRC3, ADAM10,
PDSS2, RBM5, P2RY2, CYP2S1, JUNB, WNT7A, BCL2L2, ARNT, HNRNPD, CCRL2, GRB2, F8, HIVEP2, ARHGEF2, AP1G1, HMGN2, ANXA8, JMJD7-PLA2G4B, PLA2G4B, SPRY4, PLPP3, NUP88, MYO10, PRKD1, XRCC5,
ABCA7, IRAK2, MMP15, LGALS2, MTF1, SULT1A4, SULT1A2, SRSF5, TRPC6, JAM2, SCARB2, FZD9, CDCP1, ORAI3, NOX5, IRS1, CD36, CYP2J2, WNT5B, DNPH1, ALOX15, HRK, HSPBP1, LYL1, GNS,
TFDP3, ADM, PLEC, PXN, ETS1, NFKBIZ, PRDX2, MUC7, PINK1, MIER1, DDIT4, PCCA, CDC6, AGR2, MALL, RPS15A, MAP2K5, NIT1, CD5L, MMP10, CCNF, TNFSF15, SLC12A5, TLR6, RANBP9,
PCNT, ANGPT1, DNASE1, RAB38, TRIM72, FUBP1, HSPA1A, MLKL, SDHAF2, HPSE, PDE7A, PARVB, GLRX, SHB, MLC1, HSH2D, ASIC2, FADD, ICAM2, HNRNPA2B1, CHRNB4, NPHP3, NLRC5, FUT1, KIN,
USP14, RECK, TOP2A, PRMT1, LGALS3, SPTAN1, MCAT, GBP2, RAP1B, SLC75A1, VAMP3, ERCC5, ATP2C1, SELL, IFIT3, MTA1, SFRP1, ACVR1B, NDST1, BCL3, INPP5D, SCGB3A2, HSD11B2, HNRNPH1, BOK,
FEV, GSN, PHACTR1, ADAT2, SLC30A1, ELOVL6, ORMDL3, S100A8, MX2, PRKD3, GREM1, ACVR2A, ATG4B, PLD1, SP3, SMPD1, GMNN, CTSL, DEFB1, RPS6KA1, MSMB, MUC2, JAM3, LCN2, EPC2,
IGFBP4, TNFRSF25, MST1R, UPK1B, POFUT1, BIRC2, GADD45B, PDE3B, PTPRM, TNFRSF6B, LTBP4

Gene set: lung epithelium
